Organism: Aspergillus nidulans FGSC A4
Source: Gene Ontology annotations
Aspect: cellular component
Further genes annotated only to more specific terms: 374
Evidence codes: IBA biological aspect of ancestor; IEA electronic annotation

Genes annotated directly: part of, IBA (9):
- ANIA_00282 (uncharacterized protein)
- ANIA_00592 (putative RNA binding protein MSSP-2)
- ANIA_03739 (protein snxA)
- ANIA_06330 (elongation factor 2)
- ANIA_06494 (putative meiosis protein MEI2)
- bfr1 (putative nuclear segregation protein (Bfr1))
- dbp2
- mrd1 (RNA-binding ribosome biosynthesis protein MRD1)
- pab1 (polyadenylate-binding protein fabM)

Genes annotated directly: part of, IEA (10):
AN4452-2, ANIA_00142, ANIA_00695, ANIA_01045, ANIA_01260, ANIA_01319, ANIA_03413, ANIA_04222, ANIA_05520, ANIA_07447

GO term: ribonucleoprotein complex
A macromolecular complex that contains both RNA and protein molecules.
Identifier: GO:1990904
Synonyms: protein-RNA complex; RNA-protein complex; RNP
Parent terms: is a protein-containing complex
Child terms with annotated genes: spliceosomal complex (111); telomerase holoenzyme complex (2); sno(s)RNA-containing ribonucleoprotein complex (24); small nuclear ribonucleoprotein complex (51); ribonuclease P complex (8); preribosome (101); RNAi effector complex (2); Mei2 nuclear dot complex (2); multi-eIF complex (4); ribosomal subunit (130); signal recognition particle (6); pre-snoRNP complex (1); cytosolic translation preinitiation complex (16)
